PTMA (Homo sapiens): relations recorded in curated interaction databases

PTMA interacts with ACTB (BioGRID) [PMID 30719818, 35831314]; ACTC1 (BioGRID) [PMID 30890647]; AGR2 (BioGRID) [PMID 31436131]; AGRN (BioGRID) [PMID 29872149]; ANP32A (BioGRID) [PMID 35831314]; ANP32B (BioGRID) [PMID 24981860, 35831314]; APTX (IntAct/BioGRID) [PMID 24981860]; ARHGAP11A (IntAct/BioGRID) [PMID 32203420]; ARHGAP39 (BioGRID) [PMID 32203420]; ARHGEF15 (IntAct/BioGRID) [PMID 32203420]; ARID3A (IntAct/BioGRID) [PMID 24981860]; ASNS (BioGRID) [PMID 22863883]; ATIC (BioGRID) [PMID 22863883]; BAG6 (IntAct/BioGRID) [PMID 26496610]; BCAR1 (IntAct) [PMID 28007913]; BMI1 (IntAct/BioGRID) [PMID 34316702]; BRWD3 (BioGRID) [PMID 31753913]; C11orf58 (BioGRID) [PMID 26344197]; C1QBP (BioGRID) [PMID 35831314]; CALM1 (BioGRID) [PMID 24981860]; CALM2 (BioGRID) [PMID 24981860]; CALM3 (BioGRID) [PMID 24981860]; CALR (BioGRID) [PMID 24981860]; CAPN2 (BioGRID) [PMID 22863883]; CAPNS1 (BioGRID) [PMID 22863883].
PTMA interacts with CAPZA2 (BioGRID) [PMID 22863883]; CASP3 (HPRD) [PMID 10675528]; CASP7 (HPRD) [PMID 10675528]; CCDC137 (BioGRID) [PMID 35271311]; CCNA2 (HPRD) [PMID 11310559]; CCNB1 (BioGRID/HPRD) [PMID 11310559]; CCNF (BioGRID) [PMID 33729478, 36114006]; CD274 (BioGRID) [PMID 32941674]; CDK1 (BioGRID/HPRD) [PMID 11310559]; CDK17 (IntAct/BioGRID) [PMID 23602568]; CDK2 (BioGRID/HPRD) [PMID 11310559]; CDK4 (BioGRID/HPRD) [PMID 11310559]; CFTR (IntAct/BioGRID) [PMID 26618866]; CKB (BioGRID) [PMID 24981860]; CREBBP (BioGRID/HPRD) [PMID 11897665]; CTH (BioGRID) [PMID 22863883]; CTNNB1 (BioGRID) [PMID 27684187]; CUL3 (BioGRID) [PMID 35563538]; DCTN2 (BioGRID) [PMID 35271311]; DDX39B (BioGRID) [PMID 24981860]; DDX52 (BioGRID) [PMID 35271311]; DLD (IntAct/BioGRID) [PMID 29128334]; DNTTIP1 (BioGRID) [PMID 35271311]; DSTN (BioGRID) [PMID 22939629]; DVL2 (BioGRID) [PMID 34299191].
PTMA interacts with EDN3 (BIND) [PMID 15861128]; EIF5A (IntAct) [PMID 27184079]; EIF5B (BioGRID) [PMID 26344197]; ELAVL1 (BIND/BioGRID) [PMID 15861128, 19322201]; ENO1 (BioGRID) [PMID 24981860]; EP300 (BioGRID/HPRD) [PMID 10891508, 11967287]; ESR1 (BioGRID) [PMID 12943695]; EZH2 (BioGRID) [PMID 36517590]; FANCD2 (BioGRID) [PMID 31180492]; FGFR3 (IntAct) [PMID 32814053]; FH (BioGRID) [PMID 22863883]; GMDS (BioGRID) [PMID 22863883]; GRIN2C (IntAct) [PMID 32814053]; GSK3A (IntAct/BioGRID) [PMID 30824926]; GTF2A1 (BioGRID) [PMID 26344197]; H1-1 (BioGRID/HPRD) [PMID 8814229, 10891508]; H2AC14 (HPRD) [PMID 8814229]; H2BC10 (HPRD) [PMID 8814229]; H2BC21 (HPRD) [PMID 11310559]; H2BC4 (HPRD) [PMID 8814229]; H2BC6 (HPRD) [PMID 8814229]; H2BC7 (HPRD) [PMID 8814229]; H2BC8 (HPRD) [PMID 8814229]; H3-4 (HPRD) [PMID 11310559]; H3C13 (HPRD) [PMID 8814229].
PTMA interacts with H3C14 (HPRD) [PMID 8814229]; H3C15 (HPRD) [PMID 8814229]; HADHB (BioGRID) [PMID 31536960]; HDAC1 (BioGRID/HPRD) [PMID 12634383]; HDAC2 (BioGRID/HPRD) [PMID 12634383]; HDAC4 (BioGRID) [PMID 27684187]; HEXIM1 (BioGRID) [PMID 29845934]; HNRNPA1 (BIND/BioGRID) [PMID 15861128, 24981860, 30719818]; HNRNPA2B1 (BioGRID) [PMID 24981860, 30719818]; HNRNPA3 (BioGRID) [PMID 30719818]; HSF1 (BioGRID) [PMID 36339263]; HSPA1A (BioGRID/HPRD) [PMID 11310559, 30719818]; HSPA1B (BioGRID/HPRD) [PMID 11310559, 30719818]; HSPA1L (BioGRID) [PMID 30719818]; HSPA5 (BioGRID) [PMID 30719818]; HSPA6 (BioGRID) [PMID 30719818]; HSPA7 (BioGRID) [PMID 30719818]; HSPA8 (BioGRID) [PMID 30719818]; HSPA9 (BioGRID) [PMID 30719818]; HSPE1 (BioGRID) [PMID 24981860]; IL7R (BioGRID) [PMID 23151878]; INPPL1 (BioGRID) [PMID 35271311]; ISOC1 (BioGRID) [PMID 22863883]; JUN (IntAct) [PMID 20195357]; KEAP1 (IntAct/BioGRID) [PMID 23318954, 25416956, 25582950, 32296183, 35271311].
PTMA interacts with KHSRP (IntAct) [PMID 17437629]; KLF16 (IntAct/BioGRID) [PMID 35140242]; KLF8 (IntAct/BioGRID) [PMID 35140242]; KLHL7 (BioGRID) [PMID 35271311]; KNOP1 (BioGRID) [PMID 35271311]; KPNA1 (BioGRID) [PMID 35271311]; KPNA2 (BioGRID/HPRD) [PMID 11310559]; KPNB1 (BioGRID/HPRD) [PMID 11310559]; KRT1 (BioGRID) [PMID 30719818]; KRT10 (BioGRID) [PMID 30719818]; KRT16 (BioGRID) [PMID 30719818]; KRT19 (BioGRID) [PMID 30719818]; KRT2 (BioGRID) [PMID 30719818]; KRT5 (BioGRID) [PMID 30719818]; KRT6A (BioGRID) [PMID 30719818]; KRT9 (BioGRID) [PMID 30719818]; MAPT (IntAct) [PMID 35063084]; MARCKS (BioGRID) [PMID 24981860]; MARCKSL1 (BioGRID) [PMID 35831314]; MCTS1 (BioGRID) [PMID 22863883]; MDH2 (BioGRID) [PMID 24981860]; MEF2A (IntAct/BioGRID) [PMID 35140242]; MIDEAS (BioGRID) [PMID 35271311]; MIF (BioGRID) [PMID 24981860]; MKI67 (BioGRID) [PMID 35271311].
PTMA interacts with MRPL3 (BioGRID) [PMID 35271311]; MSN (BioGRID) [PMID 22863883]; MTCL1 (BioGRID) [PMID 35271311]; MYH10 (BioGRID) [PMID 30719818]; MYH9 (BioGRID) [PMID 30719818]; NAA40 (BioGRID) [PMID 33916271]; NCL (BioGRID) [PMID 26344197]; NCOR1 (BioGRID/HPRD) [PMID 12634383]; NEDD4 (IntAct/BioGRID) [PMID 24981860]; NIPSNAP2 (BioGRID) [PMID 31536960]; NLRP7 (BioGRID) [PMID 33838681]; NOP53 (IntAct) [PMID 27184079]; NSFL1C (BioGRID) [PMID 22863883]; NUBP2 (BioGRID) [PMID 22939629]; NUP62 (HPRD) [PMID 11310559]; NUPR1 (IntAct/DIP/BioGRID) [PMID 16478804, 19650074]; NUTF2 (HPRD) [PMID 11310559]; OGFOD1 (BioGRID) [PMID 22863883]; OTUB1 (IntAct) [PMID 26752685]; P2RY6 (BIND) [PMID 15861128]; PAN2 (BioGRID) [PMID 23398456]; PAPSS1 (BioGRID) [PMID 22863883]; PCNA (BioGRID/HPRD) [PMID 11310559]; PDIA3 (BioGRID) [PMID 24981860]; PDIA4 (BioGRID) [PMID 22863883, 24981860].
PTMA interacts with PFN1 (BioGRID) [PMID 24981860]; PGK1 (BioGRID) [PMID 24981860]; PHB1 (IntAct) [PMID 20195357]; PHB2 (BIND/BioGRID/HPRD) [PMID 10938099, 12943695]; PLPBP (BioGRID) [PMID 22863883]; PPIA (BioGRID) [PMID 22939629]; PPIB (BioGRID) [PMID 24981860]; PSMA1 (BioGRID) [PMID 22939629, 35831314]; PSMA3 (BioGRID) [PMID 35831314]; PSME2 (BioGRID) [PMID 22939629]; PSRC1 (BioGRID) [PMID 22939629]; PTMS (BioGRID) [PMID 22939629, 24981860]; RAN (BioGRID/HPRD) [PMID 11310559]; RAP1GDS1 (BioGRID) [PMID 22863883]; RCC1 (BioGRID/HPRD) [PMID 11310559]; RIGI (BioGRID) [PMID 32513696]; RPGRIP1L (IntAct/BioGRID) [PMID 26638075]; RPS27A (BioGRID) [PMID 35271311]; SET (IntAct/BioGRID/HPRD) [PMID 15556635, 35831314]; SIN3A (BioGRID/HPRD) [PMID 12634383]; SMARCB1 (IntAct) [PMID 30108113]; SOD1 (BioGRID) [PMID 24981860]; SRP14 (BioGRID) [PMID 35271311]; SRP9 (BioGRID) [PMID 35271311]; SRSF2 (BioGRID) [PMID 22939629].
PTMA interacts with STAT3 (HPRD) [PMID 15242774]; STK26 (BioGRID) [PMID 22863883]; STMN1 (BioGRID) [PMID 24981860]; SUMO2 (BioGRID) [PMID 24981860]; SYNCRIP (IntAct/BioGRID) [PMID 26496610]; TAL1 (IntAct/BioGRID) [PMID 35140242]; TATDN1 (BioGRID) [PMID 22863883]; TBCB (BioGRID) [PMID 22863883]; TBK1 (BioGRID) [PMID 37506885]; TDRD3 (IntAct/BioGRID) [PMID 24981860]; TEFM (BioGRID) [PMID 35271311]; TERF1 (IntAct/BioGRID) [PMID 21044950]; TERF2 (IntAct/BioGRID) [PMID 21044950]; TERF2IP (IntAct/BioGRID) [PMID 21044950]; TFAM (BioGRID) [PMID 35271311]; TOMM22 (BioGRID) [PMID 31536960]; TOMM40 (BioGRID) [PMID 31536960]; TOMM5 (BioGRID) [PMID 31536960]; TPI1 (BioGRID) [PMID 24981860]; TRIM21 (BioGRID) [PMID 30719818]; TRIM24 (IntAct/BioGRID) [PMID 24981860]; TRIM25 (IntAct/BioGRID) [PMID 22810585, 29117863]; UBE2M (BioGRID) [PMID 28581483]; UBQLN1 (IntAct) [PMID 32814053]; VDAC2 (BioGRID) [PMID 30719818, 31536960].
PTMA interacts with VDAC3 (BioGRID) [PMID 31536960]; VIPR1 (HPRD) [PMID 8886855]; YAF2 (BioGRID) [PMID 27684187]; YWHAB (BioGRID) [PMID 30719818]; YWHAE (BioGRID) [PMID 22863883]; YWHAH (BioGRID) [PMID 22863883]; ZC3H18 (BioGRID) [PMID 29298432]; ZDHHC17 (BioGRID) [PMID 24705354]; ZDHHC5 (IntAct) [PMID 31402609]; ZRANB1 (BioGRID) [PMID 35944360].
PTMA is in a complex with ACTB (CORUM) [PMID 29106904]; ANP32A (CORUM) [PMID 29106904]; ANP32B (CORUM) [PMID 29106904]; C1QBP (CORUM) [PMID 29106904]; MARCKSL1 (CORUM) [PMID 29106904]; PSMA1 (CORUM) [PMID 29106904]; PSMA3 (CORUM) [PMID 29106904]; RAB11A (CORUM) [PMID 29106904]; SET (CORUM) [PMID 29106904]; SLC25A3 (CORUM) [PMID 29106904]; SLC25A5 (CORUM) [PMID 29106904].